GO term: ruffle
Species: Rattus norvegicus
Database: Gene Ontology annotations
Description: Projection at the leading edge of a crawling cell; the protrusions are supported by a microfilament meshwork.
Identifier: GO:0001726
Parent terms: is a plasma membrane bounded cell projection; part of cell leading edge
Child terms with annotated genes: ruffle membrane (90)
Aspect: cellular component
Evidence codes: IBA biological aspect of ancestor; IDA direct assay; IEA electronic annotation; ISO sequence orthology; ISS sequence or structural similarity

Genes annotated directly (24):
- Pdpn (podoplanin): located in, ISS; ISO
- Arhgap18 (Rho GTPase activating protein 18): located in, ISO | part of, IEA
- Bcar1 (BCAR1 scaffold protein, Cas family member): located in, ISS; ISO
- Fscn1 (fascin actin-bundling protein 1): is active in, IBA | located in, IDA PMID:7657718; ISO
- Anxa2 (annexin A2): located in, IDA PMID:19193640
- Myo9b (myosin IXb): is active in, IBA | located in, IDA PMID:9348541; ISO
- Gnas (GNAS complex locus): located in, IDA PMID:11447126
- Pecam1 (platelet and endothelial cell adhesion molecule 1): located in, IDA PMID:9148965
- Arf6 (ARF GTPase 6): is active in, IBA | located in, IDA PMID:11950936; IEA; ISO
- Myh9 (myosin, heavy chain 9): located in, ISS; ISO
- Notch1 (notch receptor 1): located in, ISS
- Pak1 (p21 (RAC1) activated kinase 1): located in, IDA PMID:19574218; ISS; IEA; ISO
- Actr3 (actin related protein 3): located in, IDA PMID:10209028
- Abl1 (ABL proto-oncogene 1, non-receptor tyrosine kinase): located in, IDA PMID:16831423
- Cyth2 (cytohesin 2): located in, IDA PMID:12032543
- Cobl (cordon-bleu WH2 repeat protein): is active in, IBA | located in, IEA; ISO
- Inpp5j (inositol polyphosphate-5-phosphatase J): is active in, IBA | located in, IDA PMID:10593988; ISO
- Fscn3 (fascin actin-bundling protein 3): is active in, IBA
- Asap3 (ArfGAP with SH3 domain, ankyrin repeat and PH domain 3): is active in, IBA | located in, IEA; ISO
- Palld (palladin, cytoskeletal associated protein): located in, IDA PMID:16868024; IEA
- Bloc1s6 (biogenesis of lysosomal organelles complex 1 subunit 6): is active in, IEA
- Inpp5e (inositol polyphosphate-5-phosphatase E): located in, IDA PMID:10405344; IEA
- Gsn (gelsolin): located in, IDA PMID:16280379
- Inpp5k (inositol polyphosphate-5-phosphatase K): is active in, IBA | located in, IEA; ISO

Genes annotated directly: located in, IEA; ISO (26):
- Appl2 (adaptor protein, phosphotyrosine interacting with PH domain and leucine zipper 2)
- Knstrn (kinetochore-localized astrin/SPAG5 binding protein)
- Vil1 (villin 1)
- Fgd1 (FYVE, RhoGEF and PH domain containing 1)
- Frmd4b (FERM domain containing 4B)
- Mtmr14 (myotubularin related protein 14)
- Rab40b (Rab40b, member RAS oncogene family)
- S100a6 (S100 calcium binding protein A6)
- Cd2ap (CD2-associated protein)
- Rab5a (RAB5A, member RAS oncogene family)
- Rinl (Ras and Rab interactor-like)
- Cttn (cortactin)
- S100b (S100 calcium binding protein B)
- Itgb1bp1 (integrin subunit beta 1 binding protein 1)
- Rdx (radixin)
- Arap3 (ArfGAP with RhoGAP domain, ankyrin repeat and PH domain 3)
- Appl1 (adaptor protein, phosphotyrosine interacting with PH domain and leucine zipper 1)
- Amot (angiomotin)
- Cdk6 (cyclin-dependent kinase 6)
- Atp6v1b2 (ATPase H+ transporting V1 subunit B2)
- Arfip2 (ARF interacting protein 2)
- Mtss2 (MTSS I-BAR domain containing 2)
- Ptk6 (protein tyrosine kinase 6)
- Kif18a (kinesin family member 18A)
- Lcp1 (lymphocyte cytosolic protein 1)
- Rab5al1 (Rab5a, member RAS oncogene family-like 1)

Genes annotated directly: located in, ISO (29):
Iqgap1 Rab34 Scimp Rasa1 Nf2 Pdlim7 S100a11 Myo5a Acap2 Myadm Arhgap1 Cyth3 Cspg4 Sh2b2 Tesc Ezr Wasf2 Nckap1 Als2 Aif1 Pdgfrb Fgd2 Cit Carmil2 Gas7
Tmem87a Tnfrsf12a Myo6 Trpm7

Genes annotated directly: located in, ISS; IEA; ISO (9):
- Rock1 (Rho-associated coiled-coil containing protein kinase 1)
- Nme2 (NME/NM23 nucleoside diphosphate kinase 2)
- Plcg1 (phospholipase C, gamma 1)
- Mkln1 (muskelin 1)
- Lima1 (LIM domain and actin binding 1)
- Podxl (podocalyxin-like)
- Actn1 (actinin, alpha 1)
- Dbnl (drebrin-like)
- Mtm1 (myotubularin 1)

Genes annotated directly: located in, IEA (20):
Wipf1, Capg, Clip1, Bbs5, Arap1, Samsn1, Klhl41, Tln2, Tlr4, Klhl2, Itgb1, Baiap2, Mefv, Myo10, Arhgef7, Nherf1, C2cd5, Tln1, Pip5k1a, Snx5

Further genes annotated to more specific terms (76):
- Abca7 (ATP binding cassette subfamily A member 7)
- Adam17 (ADAM metallopeptidase domain 17)
- Aif1l (allograft inflammatory factor 1-like)
- Akt2 (AKT serine/threonine kinase 2)
- Apc (APC regulator of WNT signaling pathway)
- Arf4 (ARF GTPase 4)
- Arhgef2 (Rho/Rac guanine nucleotide exchange factor 2)
- Arpc2 (actin related protein 2/3 complex, subunit 2)
- Bmx (BMX non-receptor tyrosine kinase)
- Cdc37 (cell division cycle 37, HSP90 cochaperone)
- Cfl1 (cofilin 1)
- Cib1 (calcium and integrin binding 1)
- Clasp2 (cytoplasmic linker associated protein 2)
- Diaph1 (diaphanous-related formin 1)
- Dlc1 (DLC1 Rho GTPase activating protein)
- Dnm2 (dynamin 2)
- Eef1a1 (eukaryotic translation elongation factor 1 alpha 1)
- Egfr (epidermal growth factor receptor)
- Epb41l5 (erythrocyte membrane protein band 4.1 like 5)
- Epha2 (Eph receptor A2)
- Eps8 (EGFR pathway substrate 8, signaling adaptor)
- Eps8l1 (EPS8 signaling adaptor L1)
- Eps8l2 (EPS8 signaling adaptor L2)
- Erbb2 (erb-b2 receptor tyrosine kinase 2)
- Fam107a (family with sequence similarity 107, member A)
- Fgr (FGR proto-oncogene, Src family tyrosine kinase)
- Hip1r (huntingtin interacting protein 1 related)
- Itga5 (integrin subunit alpha 5)
- Itgav (integrin subunit alpha V)
- Itgb3 (integrin subunit beta 3)
- Jcad (junctional cadherin 5 associated)
- Kank1 (KN motif and ankyrin repeat domains 1)
- Kcnn4 (potassium calcium-activated channel subfamily N member 4)
- Macf1 (microtubule-actin crosslinking factor 1)
- Mtmr6 (myotubularin related protein 6)
- Mtmr9 (myotubularin related protein 9)
- Myo1c (myosin 1C)
- Nme1 (NME/NM23 nucleoside diphosphate kinase 1)
- Pacsin1 (protein kinase C and casein kinase substrate in neurons 1)
- Pacsin2 (protein kinase C and casein kinase substrate in neurons 2)
- Pde9a (phosphodiesterase 9A)
- Pdxp (pyridoxal phosphatase)
- Pip5k1c (phosphatidylinositol-4-phosphate 5-kinase type 1 gamma)
- Pla2g4f (phospholipase A2, group IVF)
- Plcg2 (phospholipase C, gamma 2)
- Plek (pleckstrin)
- Plekha1 (pleckstrin homology domain containing A1)
- Plekho1 (pleckstrin homology domain containing O1)
- Ppp1r9b (protein phosphatase 1, regulatory subunit 9B)
- Psd (pleckstrin and Sec7 domain containing)
- Psd2 (pleckstrin and Sec7 domain containing 2)
- Psd3 (pleckstrin and Sec7 domain containing 3)
- Psd4 (pleckstrin and Sec7 domain containing 4)
- Ptprj (protein tyrosine phosphatase, receptor type, J)
- Ptprz1 (protein tyrosine phosphatase, receptor type Z1)
- Rac1 (Rac family small GTPase 1)
- Rasgrp2 (RAS guanyl releasing protein 2)
- Rhoa (ras homolog family member A)
- Rig1 (RNA sensor RIG-1)
- Rps3 (ribosomal protein S3)
- Rps3l1 (ribosomal protein S3 like 1)
- Sh3bgrl3 (SH3 domain binding glutamate-rich protein like 3)
- Sh3yl1 (SH3 and SYLF domain containing 1)
- Sntg1 (syntrophin, gamma 1)
- Spata13 (spermatogenesis associated 13)
- Spry2 (sprouty RTK signaling antagonist 2)
- Src (SRC proto-oncogene, non-receptor tyrosine kinase)
- Synj2 (synaptojanin 2)
- Tescl (tescalcin-like)
- Them4 (thioesterase superfamily member 4)
- Tiam1 (TIAM Rac1 associated GEF 1)
- Tirap (TIR domain containing adaptor protein)
- Tpm1 (tropomyosin 1)
- Trpv4 (transient receptor potential cation channel, subfamily V, member 4)
- Twf1 (twinfilin actin-binding protein 1)
- Wwc1 (WW and C2 domain containing 1)
